Organism: Rattus norvegicus
Source: Rat Genome Database disease ontology annotations
Evidence codes: ISO sequence orthology

Genes annotated directly (1):
- Axin1 (axin 1): ISO from OMIM; ISO from ClinVar PMID:25741868

Disease: CRANIOMETADIAPHYSEAL OSTEOSCLEROSIS WITH HIP DYSPLASIA
This disease is characterized by macrocephaly, cranial hyperostosis, anvertebral endplate sclerosis, and hip dysplasia. Bone biopsy of patients shows evidence of increased osteoblast and reduced osteoclast function at the growth plate resorption zone, resulting in coarse trabeculae.
Identifier: DOID:9007954
Synonyms: CMDOH
Parent terms: is a craniodiaphyseal dysplasia
